# GO0007599 hemostasis

Organism: Homo sapiens
Source: miEAA, miRWalk GO mature

microRNAs (23):
hsa-let-7b-5p hsa-miR-1-3p hsa-miR-1180-3p hsa-miR-122-5p hsa-miR-1229-3p hsa-miR-124-3p hsa-miR-1296-5p hsa-miR-145-5p hsa-miR-149-5p hsa-miR-155-5p hsa-miR-17-5p hsa-miR-193b-3p hsa-miR-196a-5p hsa-miR-20a-3p hsa-miR-26b-5p hsa-miR-296-3p hsa-miR-324-5p hsa-miR-331-3p hsa-miR-346 hsa-miR-34a-5p hsa-miR-671-5p hsa-miR-760 hsa-miR-92b-5p
